Transcription factor: FOXN4 (forkhead box N4)
Species: Homo sapiens
Database: ChEA3 tissue library, upper GI
Content: genes co-expressed with the factor in samples of this tissue

Co-expressed genes (300):
AC092638.2, FDX1P1, OR5T3, RP11-560B16.5, OR2AL1P, ADM5, NAT2, MTAPP1, OFCC1, CTD-2651C21.3, HMGN2P4, C2orf66, TYRP1, CYP17A1, RP1-121G13.3, GOLGA6A, RPL9P3, MYB, ZNF165, NHLRC1, RFESD, INVS, PIGHP1, KCNC1, PRAP1,
AK8, AC013404.1, RPS3AP12, PIERCE2, RP11-64K7.1, ASS1P2, ANAPC11, HMGN2, FUNDC1, NTM, LRRC27, RP11-77K12.7, RPS4XP20, RPL7P33, SHISA8, RBMX2P1, RP11-106E7.1, GUCY2F, MID1, HDAC1P1, NIPSNAP3B, MIX23P3, AC067945.3, MYL12AP1, ABHD14A-ACY1,
RP11-366M4.2, CTD-2666L21.1, OR8S1, VAMP4, RP11-468E2.2, UNC93B6, IL27, ANKRD26P1, BEND4, SETP4, FUT1, HAPLN1, ATP5MC1P6, DCAF4L1, MEIOB, PAIP2B, RP11-401E5.2, TM4SF19-DYNLT2B, RP11-1042B17.1, CMPK2, DROSHA, ZNF563, FILIP1, SMIM10, NPAS1,
CAMKMT, WNT10B, TASL, RP11-20I20.1, CDC20B, FOXB2, PLXNC1, COA1, FADS6, PGBD1, WNT2, SH2D7, FKBPL, GMNC, TMEM80, CAMK2A, RP11-588L15.1, RGS7, ARHGAP19-SLIT1, ANKRD18A, TMIE, FAM78B, NPAP1P3, PRRX1, FBXO4,
RP11-9D8.1, MEAF6, H2BC16P, OGG1, HOXA13, RPRM, RP11-331G2.6, KIF14, AGTR2, AC073657.1, ICAM3, DEPDC1B, HRH4, ATAT1, KRR1, RP11-25I15.1, FRA10AC1, SOX1, TCHH, PRR11, GUCY1B2, RPS7P8, VCF2, GLB1L2, CCNA2,
ZNF418, TBX18, ZNF599, POU3F4, FANCL, ZRSR2P1, SKIC8, SETD9, PAEP, FAS, FGD1, RP11-294O2.1, UNC45B, MYCL, SAXO2, ZNF334, PALS2, SLITRK1, TTC9C, LMF1, NFYB, MED4, SPIN4, PNKP, RP11-61L23.2,
LIMCH1, NPRL2, RP11-33O4.2, SGO2, CENPA, CDH7, CEP57L1, ECI1, RP11-353N4.5, ATP6V1C2, GABRG3, CTPS1, MZT1, MFSD2B, GPR135, RP11-18B3.2, ZNF792, PIGP, TYW1B, SUV39H2, RP3-509L4.3, CRIPTO3, PUM2, G6PC1, XRCC4,
RP11-7G12.1, KIAA0586, GLIPR1, PIMREG, MOB4, ANKRD36BP1, RTRAF, RNF207, RPS3P7, DNAJC5G, NTAN1P2, BABAM1, CEP43, TMEM100, ERLEC1P1, ZNF285, TENM3, CASP4, SKA3, SLC4A11, PSMC2, BNIP3P28, SMARCA4, RABEP2, RP11-346I3.2,
LY6G6E, CTD-2501B8.1, MPHOSPH9, AC069542.1, PTGS2, REXO2, GOLGA6L9, TRIM59, RLIMP1, SCART1, FAM178B, RP11-213G2.1, UBA6, LRRC37A9P, DDX59, PIGU, C11orf65, LGALS1, TMEM167A, H2AZ2, H6PD, RAB28P5, NUP93, SHPRH, ANKHD1-EIF4EBP3,
RAB4B-EGLN2, ST20-MTHFS, IGIP, AC016577.1, MCM8, RP11-12M9.3, APIP, CKS1B, PPP2R1B, BORCS6, SPC25, KCNK1, MVK, RUMY3, DBR1, NCF1, DEMA1, VEGFC, DHX57, RP11-10D7.5, RPSAP12, NOC4L, AGAP4, TNNI3, PIK3C3,
IQCF3, CERKL, CEP78, IKBKE, LPAR1, AC005262.4, TCP11L1, LAMTOR3, TBC1D23, MAD2L1, DBNDD1, TMEM191C, RP11-662B19.1, PPP5C, RGPD1, ZFP28, LILRA2, CNPY4, UBQLN2, HMGB1, SALL3, RPS27P29, PPIA, FAM163A, ANKRD65,
ARHGAP42, CENPP, CKS2, RRP8, NDUFC2, DDX20, MTCO3P21, RAMACL, LUM, RASA1, NUCLEOLINP1, NXNL1, FLRT3, SCGB2B2, RP11-561B11.2, GABRQ, MTND6P22, PLCZ1, RDM1, EME2, PITX2, LASP1NB, MAGOHB, VPS37A, PTMA
